Set: regulation of myeloid cell differentiation
Species: Homo sapiens
Database: Harmonizome dataset GO Biological Process Annotations 2023
Description: Any process that modulates the frequency, rate or extent of myeloid cell differentiation. (Gene Ontology, GO_0045637)
Link: http://amigo.geneontology.org/amigo/term/GO_0045637
Set type: biological process
Association: gene-biological process associations from curated gene annotations
Measurement: association by literature curation

Genes (27):
PURB, HOXB8, CDK6, CSF3, MEIS2, LYN, PTK2B, MEF2C, HOXA9, HOXA5, FES, PRMT6, CDC73, SPI1, L3MBTL1, ZBTB16, EIF6, MAFB, RBM15, PEX2, PRMT1, CTR9, HSPA9, SKIC8, LEO1,
MEIS1, CNOT4
